Organism: Homo sapiens
Source: Harmonizome dataset GWASdb SNP-Disease Associations
Set type: disease
Association: gene-disease associations by manual GWAS curation
Measurement: genetic association by data aggregation from genome-wide association and other genetic association studies

Genes (381):
ARID5B, IKZF1, SLCO1B1, CEBPE, DDC, GATA3, SLC7A8, PIP4K2A, GRB10, PYGL, TP63, CDKN2A, CDKN2B-AS1, MAP1LC3B2, ST8SIA6, GLIS3, ZNF230, SP4, PTPRJ, SLCO3A1, SLCO1A2, VAV1, NTMT2, RYR2, TBXAS1,
NCOA3, KCNE4, DGKB, ELMO1, ST6GALNAC3, SLC6A17, RBFOX1, MAGI2, RIT2, PDE4B, RALYL, KCNMB2, MTUS2, LRMDA, LMBRD2, NUAK2, CIITA, SPRED2, NPFFR1, MAML2, PARD3, RGS3, CASR, TRMT10C, PTPRD,
SLC7A2, FAM151A, TAFA1, PCNP, TRAF5, IQGAP2, NMNAT2, DNAH17, CA10, YJU2B, ITPR2, IGF1R, HDAC4, IL26, SEMA3C, P2RY2, GOSR2, CADPS, VTI1A, RUNX1, ZNF804B, C9orf43, UBR3, CSMD1, RIMBP2,
DNAH14, SRRM4, AGBL1, PAK5, SYN3, RASGRF2, OCA2, WWOX, NBEA, VPS13D, ALKBH8, AKAP7, FARS2, ROBO2, LRGUK, PLXDC2, COL24A1, SKAP1, CDH4, CACNA1A, FAT3, RBPJ, MYCBP2, NPAS2, DENND1A,
MAN2A1, FOXP1, PLCXD3, CDH8, NUP210L, LINC00320, STAB1, FMN2, TAF1C, ERC2, OTOF, COL22A1, RSPO2, ZER1, NR4A3, EML6, NLRP14, EXOC2, XPO7, MIGA2, MRPS28, EIF4E3, UBAP2L, USP6NL, ZFHX4,
CALN1, DNAAF1, ANTXR1, OTOL1, SEMA5A, TRIQK, CDKAL1, FHIT, ROR1, WFDC8, DNAH1, KSR2, CDH13, TRIM71, GALNTL6, ANXA5, SHISA9, SEMA5B, APP, BTBD8, SVEP1, RCOR3, CLSTN2, CELF4, TMC1,
RORA, ITGB2, NUBPL, GIMAP6, SPOCK1, EHD4, MYO7A, DNER, CRIM1, BMPR1B, ALK, NBAS, SPTLC3, ZMAT4, GIMAP4, LHFPL6, DSCAM, MAGI1, CHN2, NKAIN2, NUBP2, CCSER1, DAB1, CARMIL1, SLC39A11,
FRMD4A, MACROD2, PATJ, RAB31, TTC29, STX11, ACSS3, RPTOR, TRPM1, GNAO1, TTC7A, CNTN5, BMP5, GALNT17, ARAP2, DCHS2, HIVEP3, CRYM, MROH2B, MSH4, ABI3BP, TMEM117, CLCA4, HEG1, KYNU,
ATF6, MMP16, EPPIN-WFDC6, DELEC1, GIMAP7, THSD4, ACAN, SH3BGR, PKD1L2, NECTIN1, TEKT5, SSBP3, FAR2, LOC100287010, NALF1, DISC1, THSD7A, TJP1, TIAM1, ATXN1, CERS6, AGBL4, ADGRF2P, AIG1, GNAZ,
BFSP2, GMDS, PDE4C, SEL1L3, LRRC4C, CCDC80, KALRN, RXFP1, CRACD, KIF26B, ASTN2, CACNA2D3, FTO, DLG2, PTPRM, UNC5C, UBR7, VMP1, NTNG1, LAPTM5, LTBP1, GLRX, GRK3, RPS3, TUBD1,
SPTSSB, RCL1, NAALADL2, GTF2IRD1, CRTAP, MEIOB, OPCML, KCNIP4, RPAP2, HTR7, PTPRT, HSDL2, NISCH, KCNA5, LOC100507391, SOX5, NFATC1, KIF17, RGS20, FBXL2, WIPF1, FAHD1, CTNNA2, ALAD, TMPRSS11D,
PRKCA, RBMS3, PLCB4, CDH22, KPNA1, PARP9, MAST4, WFDC9, PSD3, COL13A1, FBXO31, UST, CYP26B1, CD34, PLPP4, FAM107B, MALRD1, STAC, CCDC88A, LINC00469, CSRNP3, SEMA3G, ADAMTS9, APOL4, KDM4D,
AGAP1, LAMA2, KAT6A, HK2, IDI2-AS1, RHOJ, SLC24A4, SCN8A, ARHGAP15, KLHL41, MRPL52, PLS1, SYNPR, PITPNC1, FNDC7, AMPD3, TMEM63B, C6, FBXO7, PAQR5, LOC100507560, PID1, CDH12, NID1, NECAP1,
LECT2, SPATA13, P4HA3, KDM4C, LACTB, MAL2, CTLA4, ZNF423, FAM162A, CNTNAP2, ANO3, LOC100505718, PRKG1, ALG10, IL23R, PROP1, NTNG2, AUTS2, CHRNA3, RIN3, ZDHHC7, SCLY, ZBTB43, PEX5L, ANKRD44,
ESRRG, RGS13, CHRM5, RNF31, GDPD5, RYR3, SLC38A9, ASPA, LIPC, CNGA3, CEACAM16, PDZD2, C12orf56, KIRREL1, NPAS3, CHST3, KCNQ5, ABCC1, RGS6, LOC100130357, LHFPL3, FOCAD, ODAD2, CRPPA, GPC6,
SULT1E1, ATP8B4, ZCCHC14, SLC25A13, EFL1, GALNT18

Gene set: acute leukemia
A leukemia that occurs when a hematopoietic stem cell undergoes malignant transformation into a primitive, undifferentiated cell with abnormal longevity. These lymphocytes (acute lymphocytic leukemia [ALL]) or myeloid cells (acute myelocytic leukemia [AML]) proliferate abnormally, replacing normal marrow tissue and hematopoietic cells and inducing anemia, thrombocytopenia, and granulocytopenia. (Human Disease Ontology, DOID_12603)
Link: http://jjwanglab.org/gwasdb/gwasdb2/gwasdb2/go_trait/DOID:12603
